coronary vasculature development
Gallus gallus, Gene Ontology annotations

The process whose specific outcome is the progression of the blood vessels of the heart over time, from its formation to the mature structure.

Identifier: GO:0060976
Synonyms: cardiac blood vessel development; cardiac vasculature development; coronary blood vessel development; heart blood vessel development; heart vasculature development
Parent terms: is a blood vessel development; part of heart development
Child terms with annotated genes: cardiac vascular smooth muscle cell differentiation (2); coronary vasculature morphogenesis (6)
Aspect: biological process
Evidence codes: IBA biological aspect of ancestor; IEA electronic annotation

Genes annotated directly (2):
- BMP4 (bone morphogenetic protein 4): involved in, IEA
- CFC1 (cripto, FRL-1, cryptic family 1): involved in, IBA

Further genes annotated to more specific terms (7):
- BVES (blood vessel epicardial substance)
- ETS2 (ETS proto-oncogene 2, transcription factor)
- GATA6 (GATA binding protein 6)
- LRP2 (LDL receptor related protein 2)
- NOTCH1 (notch 1)
- PDGFRB (platelet derived growth factor receptor beta)
- SPRED1 (sprouty related EVH1 domain containing 1)
